Organism: Homo sapiens
Source: ChEA3 tissue library, urinary
Content: genes co-expressed with the factor in samples of this tissue

Co-expressed genes (299):
DCUN1D1 MAP3K2 EDEM3 ZNF148 PIK3CA SP3 ZNF654 NEK7 ATF2 PPP4R3B CLOCK ZBED6 STAM2 PIKFYVE SOCS5 TBL1XR1 GNPDA2 BLZF1 DNAJB14 EXOC1 VAMP4 RALGPS2 GORAB ROCK2 ERBIN
CAMSAP2 DCAF17 PPP1CB DNAJC13 SOS1 BLTP1 SNX13 MYNN BTBD8 SESTD1 DENND1B GOLGB1 PDIK1L UHMK1 ZC3H11A TBC1D19 RPS6KC1 VPS54 CDC73 ACAP2 UBR3 STAG1 FPGT RIT1 BMPR2
SF3B1 KIDINS220 MAB21L2 ETAA1 CCNT2 MFN1 NCKAP1 ZNF644 TRIP12 MAN1A2 CFAP97 PTPN4 ASXL2 USP34 STRN LMBRD2 NBEAL1 FBXO11 MAP4K3 RO60 GGNBP1 ATAD2B CCDC39 FOXN2 XPR1
PDS5A ODR4 MARCHF7 KCNT2 VCPIP1 AC023271.1 PUM2 ATR ARFIP1 SCYL2 WDR26 ACKR4 APPL1 GFPT1 AHCTF1 SUCO VPS8 TASOR GCC2 EPS15 MIER1 SLC30A1 ARL5A RCOR3 SLC10A7
EPC2 RP11-553D4.2 AC069063.2 WDR5B WDFY3 RSBN1 BBX TTC21B RP11-366M4.11 RP1-224A6.8 MFSD8 ZNF197 CENPC ARHGAP5 USF3 GOLGA4 RP11-586E1.1 SKIL LNPK SEPSECS TSGA10 EFCAB7 CSRNP3 ARMC8 CRYBG3
SETD2 GSK3B EVI5 ZFYVE16 SLC35F5 RAB3GAP2 SPAST CNOT6L RP11-225N10.3 TRAPPC11 RP11-568G11.4 BMP2K KLHL24 SENP7 NDUFAF4P4 FAM20B KANSL1L RP11-775J23.2 AC007256.5 RP11-216N14.7 AC026348.1 GDAP2 CAMK2D KIAA0232 FRYL
EEF1A1P32 IFNW1 TMEM14EP GPR52 TSLIG2 ATP2C1 RP11-182I10.2 MKLN1 AFTPH AC005042.2 ATP13A3 RP11-744O11.2 INO80D SH3GLB1 ELMOD2 AC019070.1 UBE2W TRMT13 BCAS2P2 PDCD10 RPL31P20 HSPE1P13 USO1 PRDX3P4 RPL12P20
OPA1 KLHL20 SMARCAD1 EEF1B2P8 LCORL RP11-330C7.3 RP11-52I18.1 EDDM3CP CBX5P1 ASTE1 TBCK RBM45 CATSPERT HEATR5B AC006994.1 DNM3 RP11-315D13.1 AC018463.4 RP13-1056D16.2 ZYG11B RASA2 RP11-311B14.1 AC097721.1 ASH1L CTB-179I1.3
RP11-551G24.2 AGFG1 ZNF441 TTC14 AC159540.14 RP11-453E17.4 RP11-430L17.1 RP11-46A10.8 SYDE2 RP11-479F13.1 ATP1B1P1 ATP11B RP11-432B6.1 RP11-296O14.2 NR1D2 TLK1 RP11-767N6.2 C3orf49 RP11-201O14.1 RAPGEF2 SLC2A3P2 RP11-537E18.1 AC104058.1 RP11-780M14.1 RPL21P32
WASHC4 RPE PNPT1P1 PKN2 USP53 HMGB1P3 N4BP2 CD46 SLC25A36 MBD5 RPL7L1P10 FCF1P7 ZMYM6 RP11-365D23.4 KPNA4 SPCS3 PIK3CB RP4-591B8.2 FMO6P TEC RP11-10L12.2 RPL23AP36 RC3H1 WDFY1 RAD51AP1P1
TXNP6 PP2D1 EIF2S2P5 GAPDHP39 TMPPE ZFYVE9 NFXL1 AC016577.1 AKAP11 SETP10 FTH1P24 RP11-814E24.3 BANF1P4 STXBP3 ELK4 RP11-272L13.4 RPL7P14 REST MRPS10P2 LIN54 FNBP1L KLHL27 RP11-475E11.2 NONOP2 ZNF678
RPL17P17 RP11-382D8.3 NDUFB4P1 PTPN2P1 AC074367.1 NEK11 AC024067.1 POGLUT1 CCNJP2 RP11-629F19.1 PLSCR2 RP11-214J9.1 RP11-384A12.1 AC009302.2 NEMP2 ZBTB8OSP1 NPM1P29 DUTP1 CYCSP4 YBX1P3 GDI2P2 AC073052.1 PREPL ZBBX

Transcription factor: ZBTB41 (zinc finger and BTB domain containing 41)
